Organism: Danio rerio
Source: Alliance of Genome Resources disease annotations
Evidence codes: IEA electronic annotation

Associated genes (1):
- bmp4 (bone morphogenetic protein 4): implicated via orthology, IEA based on BMP4 (Hsa)

Disease: orofacial cleft 11
An orofacial cleft that has material basis in heterozygous mutation in the BMP4 gene on chromosome 14q22.
Identifier: DOID:0080404
Synonyms: nonsyndromic cleft lip with or without cleft palate 11; OFC11
Parent terms: is a orofacial cleft; is a cleft lip
